# tRNA 3'-terminal CCA addition

Organism: Candida tropicalis MYA-3404
Source: Gene Ontology annotations
Aspect: biological process
Evidence codes: IEA electronic annotation

Post-transcriptional addition of the terminal 3' CCA sequence to a tRNA which does not encode this sequence within the primary transcript. CCA addition proceeds by the sequential addition of CTP, CTP, and then ATP to the 3' end of the tRNA, yielding a diphosphate with each nucleotide addition.

Genes annotated directly (1):
- CTRG_00060 (tRNA adenylyltransferase): acts upstream of or within, IEA

Identifier: GO:0001680
Parent terms: is a tRNA 3'-end processing
